Gene set: regulation of epidermal cell differentiation (GO:0045604)
Species: Danio rerio
Database: FishEnrichr library GO Biological Process GeneRIF
Set type: genes linked to the term through PubMed papers that mention both

Genes (9):
- irf6 (interferon regulatory factor 6)
- gcm2 (GCM transcription factor 2)
- egfra (epidermal growth factor receptor a (erythroblastic leukemia viral (v-erb-b) oncogene homolog, avian))
- egf (epidermal growth factor)
- igf1 (insulin like growth factor 1)
- foxi3a (forkhead box I3a)
- kitlga (kit ligand a)
- scube1 (signal peptide, CUB domain, EGF-like 1)
- pth1a (parathyroid hormone 1a)
